# CERS6 (ceramide synthase 6)

Organism: Homo sapiens
Source: TransmiR v3, ChIP-seq

Level 1: binding at a predicted promoter (4):
hsa-mir-12136, hsa-mir-4485, hsa-mir-4793, hsa-mir-7-3
